Organism: Xenopus laevis
Source: Gene Ontology annotations
Aspect: biological process
Evidence codes: IEA electronic annotation; ISS sequence or structural similarity

Genes annotated directly (3):
- pcm1.L (pericentriolar material 1 L homeolog): acts upstream of or within, ISS
- cep131.L (centrosomal protein 131kDa L homeolog): acts upstream of or within, IEA
- dync2li1.S (dynein, cytoplasmic 2, light intermediate chain 1 S homeolog): acts upstream of or within, IEA

GO term: intraciliary transport involved in cilium assembly
The bidirectional movement of large protein complexes along microtubules within a cilium that contributes to cilium assembly.
Identifier: GO:0035735
Parent terms: is a intraciliary transport; part of cilium assembly
